Organism: Homo sapiens
Source: GenCC gene-disease validity submissions

Genes (1):
- NDUFAF7 (NADH:ubiquinone oxidoreductase complex assembly factor 7): limited (autosomal dominant, PanelApp Australia) PMID:28837730

Disease: degenerative myopia
Identifier: MONDO:0001383
